BDP1
Homo sapiens, miEAA, NPInter mature

microRNAs (71):
hsa-miR-2116-3p, hsa-miR-302c-3p, hsa-miR-943, hsa-miR-10a-3p, hsa-miR-644a, hsa-miR-122-3p, hsa-miR-302a-3p, hsa-miR-450a-5p, hsa-miR-1305, hsa-miR-28-3p, hsa-miR-578, hsa-miR-581, hsa-miR-7-1-3p, hsa-miR-141-3p, hsa-miR-30d-3p, hsa-miR-7-2-3p, hsa-miR-24-2-5p, hsa-miR-30e-3p, hsa-miR-205-3p, hsa-miR-329-3p, hsa-miR-302b-3p, hsa-miR-582-3p, hsa-miR-655-3p, hsa-miR-520e-3p, hsa-miR-30a-3p,
hsa-miR-302d-3p, hsa-miR-1301-3p, hsa-miR-33b-3p, hsa-miR-548c-3p, hsa-miR-642a-5p, hsa-miR-653-5p, hsa-miR-3183, hsa-miR-4283, hsa-miR-372-3p, hsa-miR-513b-5p, hsa-miR-22-3p, hsa-miR-4312, hsa-miR-10b-3p, hsa-miR-1250-5p, hsa-miR-520c-3p, hsa-miR-362-3p, hsa-miR-520d-3p, hsa-miR-373-3p, hsa-miR-24-1-5p, hsa-miR-625-3p, hsa-miR-421, hsa-miR-520b-3p, hsa-miR-572, hsa-miR-200a-3p, hsa-miR-520g-3p,
hsa-miR-103a-2-5p, hsa-miR-520h, hsa-miR-4263, hsa-miR-548l, hsa-miR-1248, hsa-miR-759, hsa-miR-520a-3p, hsa-miR-1323, hsa-miR-623, hsa-miR-186-3p, hsa-miR-1263, hsa-miR-2115-3p, hsa-miR-154-3p, hsa-miR-302e, hsa-miR-3136-5p, hsa-miR-3115, hsa-miR-2054, hsa-miR-561-3p, hsa-miR-548g-3p, hsa-miR-494-3p, hsa-miR-513a-3p
